cleft lip
Mus musculus (genes given as human orthologs), Harmonizome dataset MPO Gene-Phenotype Associations

Link: http://www.informatics.jax.org/searches/Phat.cgi?id=MP:0005170
Set type: phenotype
Association: gene-phenotype associations from phenotyping studies of knockout mice
Measurement: association by various assays depending on phenotype

Genes (18):
- EDNRB (endothelin receptor type B)
- GLI3 (GLI family zinc finger 3)
- KIF7 (kinesin family member 7)
- LRP6 (LDL receptor related protein 6)
- MKS1 (MKS transition zone complex subunit 1)
- MYH10 (myosin heavy chain 10)
- NDST1 (N-deacetylase and N-sulfotransferase 1)
- RAD23B (RAD23 nucleotide excision repair protein B)
- RPGRIP1L (RPGRIP1 like)
- RPL38 (ribosomal protein L38)
- RSPO2 (R-spondin 2)
- SATB2 (SATB homeobox 2)
- SOX11 (SRY-box transcription factor 11)
- TBC1D32 (TBC1 domain family member 32)
- TBX10 (T-box transcription factor 10)
- WDR19 (WD repeat domain 19)
- WNT9B (Wnt family member 9B)
- ZEB1 (zinc finger E-box binding homeobox 1)
